# Abnormal Bone Healing MP:0002999

Organism: Mus musculus
Source: Enrichr library MGI Mammalian Phenotype Level 4 2024
Set type: genes associated with a phenotype
Resource: http://www.informatics.jax.org/

Genes (12):
- Bmp5 (bone morphogenetic protein 5)
- Clec11a (C-type lectin domain family 11, member a)
- Cnn1 (calponin 1)
- Col1a1 (collagen, type I, alpha 1)
- Col9a1 (collagen, type IX, alpha 1)
- Gas5 (growth arrest specific 5)
- Gsk3b (glycogen synthase kinase 3 beta)
- Il6 (interleukin 6)
- Irs1 (insulin receptor substrate 1)
- Mmp13 (matrix metallopeptidase 13)
- Nos2 (nitric oxide synthase 2, inducible)
- Ptgs2 (prostaglandin-endoperoxide synthase 2)
